Organism: Mus musculus
Source: miEAA, miRPathDB GO Biological process mature

microRNAs (3):
- mmu-miR-1897-5p
- mmu-miR-211-5p
- mmu-miR-378b

microRNA set: membrane fission
